Organism: Mus musculus
Source: miEAA, GO Annotations indirect mature

microRNAs (45):
- mmu-miR-10a-5p
- mmu-miR-10b-5p
- mmu-miR-1195
- mmu-miR-1199-5p
- mmu-miR-136-5p
- mmu-miR-139-5p
- mmu-miR-15a-5p
- mmu-miR-181a-5p
- mmu-miR-186-5p
- mmu-miR-1930-5p
- mmu-miR-1950
- mmu-miR-1955-5p
- mmu-miR-210-3p
- mmu-miR-290a-5p
- mmu-miR-292a-5p
- mmu-miR-297a-5p
- mmu-miR-298-5p
- mmu-miR-3059-5p
- mmu-miR-3082-5p
- mmu-miR-3089-5p
- mmu-miR-3090-3p
- mmu-miR-3099-3p
- mmu-miR-324-3p
- mmu-miR-337-3p
- mmu-miR-339-5p
- mmu-miR-363-5p
- mmu-miR-370-3p
- mmu-miR-434-3p
- mmu-miR-448-5p
- mmu-miR-466d-5p
- mmu-miR-466f
- mmu-miR-466i-5p
- mmu-miR-466k
- mmu-miR-466l-5p
- mmu-miR-470-5p
- mmu-miR-504-5p
- mmu-miR-5135
- mmu-miR-665-3p
- mmu-miR-686
- mmu-miR-691
- mmu-miR-706
- mmu-miR-709
- mmu-miR-759
- mmu-miR-804
- mmu-miR-876-5p

microRNA set: motile cilium assembly (GO:0044458)
